Gene set: TG(20:2n6/20:3(5Z,8Z,11Z)/22:5(4Z,7Z,10Z,13Z,16Z))
Species: Homo sapiens
Database: Harmonizome dataset HMDB Metabolites of Enzymes
Link: http://www.hmdb.ca/metabolites/HMDB53425
Set type: metabolite
Association: protein-metabolite associations by manual literature curation
Measurement: association by literature curation

Genes (34):
- APOA1 (apolipoprotein A1)
- APOA4 (apolipoprotein A4)
- APOA5 (apolipoprotein A5)
- APOB (apolipoprotein B)
- APOC3 (apolipoprotein C3)
- APOE (apolipoprotein E)
- CD36 (CD36 molecule (CD36 blood group))
- CEL (carboxyl ester lipase)
- CES1 (carboxylesterase 1)
- CETP (cholesteryl ester transfer protein)
- CPT1A (carnitine palmitoyltransferase 1A)
- CPT1B (carnitine palmitoyltransferase 1B)
- CPT2 (carnitine palmitoyltransferase 2)
- DGAT1 (diacylglycerol O-acyltransferase 1)
- DGAT2 (diacylglycerol O-acyltransferase 2)
- LIPA (lipase A, lysosomal acid type)
- LIPC (lipase C, hepatic type)
- LIPE (lipase E, hormone sensitive type)
- LIPF (lipase F, gastric type)
- LIPG (lipase G, endothelial type)
- LPL (lipoprotein lipase)
- MGLL (monoglyceride lipase)
- MOGAT1 (monoacylglycerol O-acyltransferase 1)
- MOGAT2 (monoacylglycerol O-acyltransferase 2)
- MOGAT3 (monoacylglycerol O-acyltransferase 3)
- MTTP (microsomal triglyceride transfer protein)
- P4HB (prolyl 4-hydroxylase subunit beta)
- PLB1 (phospholipase B1)
- PNLIP (pancreatic lipase)
- PNLIPRP1 (pancreatic lipase related protein 1)
- PNLIPRP2 (pancreatic lipase related protein 2 (gene/pseudogene))
- PNPLA3 (patatin like domain 3, 1-acylglycerol-3-phosphate O-acyltransferase)
- PNPLA4 (patatin like domain 4, phospholipase and triacylglycerol lipase)
- SLC27A1 (solute carrier family 27 member 1)
